Transcription factor: TAL1 (TAL bHLH transcription factor 1, erythroid differentiation factor)
Species: Homo sapiens
Database: ChEA3 tissue library, endocrine glands
Content: genes co-expressed with the factor in samples of this tissue

Co-expressed genes (300):
CA2, SLC5A10, CTD-2576F9.1, AC138744.2, FTH1P2, AC068137.13, FGF4, RP5-972B16.2, RP11-748H22.1, RP11-142L4.3, RP11-577N1.2, RP1-278E11.3, SOCS5P4, RPL10AP1, HMGN2P7, AC023491.2, HBZ, ARL6IP6, NINJ2, DBF4B, PMCHL2, AC145141.1, RP11-557J10.3, TFPT, PA2G4P2,
CES3, ABI1, ZNF846, R3HDM4, MEI1, RP11-444E17.6, ARHGAP4, RDH5, RP11-220D10.1, MROH8, PNKD, FLJ42102, ASB9, SNX29P2, TPTE2P2, CYP3A4, AC063976.7, MTND6P22, RP11-69H7.2, RNASEH1, TDRD3, OGN, MYCBP, KRTAP9-6, SLC47A2,
WNT7A, CTD-2179L22.1, EPM2A, GAPDHP58, MRPS14, AP000936.1, PRLHR, ELP6, RSPH10B, CDKN2D, RSPH10B2, COQ5, RPS26P11, ERCC1, B4GALT3, EFCAB3, TAFA5, RP5-827C21.1, SURF2, TDP2, ADIPOR1, RPL10P1, NR1H4, RP11-25I15.1, LY9,
DBF4, RPL23P11, UBBP1, TSPAN31, PDZK1IP1, RP11-214O14.1, RPS20P22, BTBD8, FYB2, POM121L7P, CATSPERH, TMEM70, FPGT, CDPF1, AC107983.4, ZNF585A, RAB26, ALAS2, DPY19L1P1, RP11-644F5.10, FTH1P12, RPS19BP1, CABYR, MRPL54, GOT1,
RP11-438J1.1, MDS2, PRR5, MTSS2, TMEM236, CTC-454I21.3, NCAM1, TMEM135, TMSB15B, NUDCD2, RPL7AP30, SYNJ2BP-COX16, MEST, RPL7AP8, ZNF470, HBD, GSPT1, NUDT1, FIS1, ARHGAP42P4, DYNLRB1, CEACAM8, RASSF9, TMEM205, STK17A,
RP11-74M13.4, ACKR2, SPINK1, C9orf78, OMD, SAMTOR, PRR23C, ARPIN, MYCBPAP, ZNF669, NACA4P, C2CD4A, AP1M1, AIRIM, IMMP1L, TENT5C, MKRN1, AB019441.29, EXOSC8, CTD-2245F17.3, RNASE10, MRPL30, AC110926.4, NAPA, ASB11,
RP11-507M3.1, ZNF596, IL21R, AC018738.2, KIF5C, FAM186A, RPL10P15, RWDD2B, RPL6P27, HSPB9, ZCCHC3, RPS26P3, ADAM29, RPS4XP22, PNMA2, MROH7-TTC4, INHBE, CHTF8, ZFPL1, TTC9C, RP11-51O6.1, ADPRS, C9orf85, NME1, CFAP300,
HOGA1, MAGEB10, DELEC1, TRPC6, YIF1B, HES2, RFX4, HEXIM1, ETF1P2, MFSD11, CDC34, ST20, ZNF99, NDUFA13, KIAA1191, LRRC37A5P, GAPDHP70, TSPAN7, BNIP3L, SMOX, HUNK, GUSBP3, AC016708.2, RP3-449O17.1, NCBP3,
ZFP82, FAM217B, FRG2, ZNF100, FAM78A, NIPSNAP2, RPL23AP63, GAPDHP1, SETDB2, ZNF543, RHOBTB1, TMEM78, ISCA1P1, TMC2, FAXC, RP11-134K1.2, RAB38, APC, EGFL8, AC144530.1, FMC1, CTDSP1, RAB40C, MAST1, RUNDC1,
PCDHB2, RUNDC3A, CRLF2, POTEKP, P2RY6, PRICKLE1, TUBB4AP1, STYX, RP11-613M10.8, RBM43, RTRAF, ESCO1, LDLRAD3, CSMD2, SAV1, HYKK, SOCS5, NCF1, ALPP, RPL3P2, GPR155, ZNF233, NHEJ1, KCNG1, ASB16,
RP5-864K19.6, AC104389.1, EEF1A1P6, ICA1, RPL3P6, FBLN7, GAPDHP65, XXBAC-BCX105G6.12, MED20, CHST9, MTCO1P25, ODAD3, CDC37L1, HPS1, FRRS1, GNG5P3, OR10G9, EXD3, RP11-575C1.1, RP11-474L11.3, RP11-693J15.3, RP11-137D19.1, RP11-442P12.2, RP11-756G12.1, AKIRIN2P1,
RP5-984P4.1, CTD-2057J6.2, AC013429.4, RPS23P3, RP5-1189B24.1, ATP5PBP4, CTC-260F20.3, RP11-368M16.6, LRRN4CL, RP3-452M16.1, ZNF317P1, RPL7P47, ATP5PFP1, RP11-701P16.3, SLC25A5P4, ELOCP3, RP11-133L14.2, RP11-536C10.13, ATP5PBP2, FXNP1, OR7E41P, RPSAP42, RANP7, RP1-172N19.4, LYPLA1P1
